GO term: cAMP/PKA signal transduction
Species: Homo sapiens
Database: Gene Ontology annotations
Description: An intracellular signaling cassette that starts with production of cyclic AMP (cAMP) by adenylate cyclase (either transmembrane or soluble), which activates protein kinase A, and ends with activation of downstream effectors such as the transcription factor CREB that further transmit the signal within the cell.
Identifier: GO:0141156
Synonyms: cAMP/PKA signaling cassette
Parent terms: is a intracellular signaling cassette
Aspect: biological process
Evidence codes: IBA biological aspect of ancestor; IDA direct assay; IEA electronic annotation; IMP mutant phenotype; ISS sequence or structural similarity

Genes annotated directly (12):
- AKAP6 (A-kinase anchoring protein 6): involved in, ISS (occurs in regular ventricular cardiac myocyte; part of regulation of cardiac muscle cell contraction)
- ATF1 (activating transcription factor 1): involved in, IDA PMID:25644539; IBA
- CREB1 (cAMP responsive element binding protein 1): involved in, IDA PMID:11522779; IDA PMID:25644539; IBA
- CREBBP (CREB binding lysine acetyltransferase): involved in, IDA PMID:11522779
- CREM (cAMP responsive element modulator): involved in, IBA
- EDN1 (endothelin 1): involved in, IDA PMID:30990108
- EDNRA (endothelin receptor type A): involved in, IDA PMID:30990108
- EZR (ezrin): involved in, IMP (occurs in T cell) PMID:17911601
- MROH2B (maestro heat like repeat family member 2B): involved in, ISS; IEA
- PRKACA (protein kinase cAMP-activated catalytic subunit alpha): involved in, IDA PMID:21812984
- SRCAP (Snf2 related CREBBP activator protein): involved in, IDA PMID:11522779
- TCP11 (t-complex 11): involved in, ISS

Genes annotated directly: involved in, IEA (4):
SCN11A, AKAP12, GHRHR, SFN
